GO term: inter-male aggressive behavior
Species: Drosophila melanogaster
Database: Gene Ontology annotations
Description: Aggressive behavior based on competition between males of the same species over access to resources such as females, dominance, status, etc. and characterized by noise, threats, and is often less injurious.
Identifier: GO:0002121
Synonyms: inter-male aggression
Parent terms: is a aggressive behavior
Aspect: biological process
Evidence codes: IGI genetic interaction; IMP mutant phenotype

Genes annotated directly (16):
- 5-HT1A (5-hydroxytryptamine (serotonin) receptor 1A): involved in, IMP PMID:24830553
- Nlg2 (Neuroligin 2): involved in, IMP PMID:23792025
- TfAP-2 (Transcription factor AP-2): involved in, IGI with twz PMID:24142897
- Dsk (Drosulfakinin): acts upstream of negative effect, IMP PMID:31900346
- twz (tiwaz): involved in, IMP PMID:24142897
- Rdl (Resistant to dieldrin): involved in, IMP PMID:24241395
- ppk29 (pickpocket 29): involved in, IMP PMID:24241395
- TkR86C (Tachykinin-like receptor at 86C): involved in, IGI with TkR99D PMID:24439378
- Tbh (Tyramine beta hydroxylase): involved in, IMP PMID:19160504
- cin (cinnamon): involved in, IMP PMID:30606245
- tll (tailless): involved in, IMP PMID:24495972
- Mocs1 (Molybdenum cofactor synthesis 1): involved in, IMP PMID:30606245
- CCKLR-17D1 (Cholecystokinin-like receptor at 17D1): acts upstream of negative effect, IMP PMID:31900346
- Ktl (Kctd12-like): involved in, IMP PMID:24830553
- Tk (Tachykinin): involved in, IMP PMID:24439378
- Gug (Grunge): involved in, IMP PMID:24495972
